# ABL1 (ABL proto-oncogene 1, non-receptor tyrosine kinase)

Organism: Homo sapiens
Source: KEA3, PTMsigDB library
Content: substrates from PTMsigDB

Substrates (83):
- NFKBIA (NFKB inhibitor alpha)
- CRK (CRK proto-oncogene, adaptor protein)
- STK4 (serine/threonine kinase 4)
- STK3 (serine/threonine kinase 3)
- ROBO1 (roundabout guidance receptor 1)
- LASP1 (LIM and SH3 protein 1)
- CEBPB (CCAAT enhancer binding protein beta)
- ESR1 (estrogen receptor 1)
- CTTN (cortactin)
- PRKN (parkin RBR E3 ubiquitin protein ligase)
- EGFR (epidermal growth factor receptor)
- SRCIN1 (SRC kinase signaling inhibitor 1)
- MET (MET proto-oncogene, receptor tyrosine kinase)
- SNCA (synuclein alpha)
- MYLK (myosin light chain kinase)
- NFAT5 (nuclear factor of activated T cells 5)
- BTK (Bruton tyrosine kinase)
- PLEKHG2 (pleckstrin homology and RhoGEF domain containing G2)
- ESR2 (estrogen receptor 2)
- CTNNB1 (catenin beta 1)
- JUN (Jun proto-oncogene, AP-1 transcription factor subunit)
- MYC (MYC proto-oncogene, bHLH transcription factor)
- AHSA1 (activator of HSP90 ATPase activity 1)
- RB1 (RB transcriptional corepressor 1)
- LGALS3 (galectin 3)
- HIPK2 (homeodomain interacting protein kinase 2)
- STX17 (syntaxin 17)
- NUMA1 (nuclear mitotic apparatus protein 1)
- MDM4 (MDM4 regulator of p53)
- ABI1 (abl interactor 1)
- RAPGEF1 (Rap guanine nucleotide exchange factor 1)
- ZAP70 (zeta chain of T cell receptor associated protein kinase 70)
- BCR (BCR activator of RhoGEF and GTPase)
- RAD51 (RAD51 recombinase)
- ERCC6 (ERCC excision repair 6, chromatin remodeling factor)
- PDGFRB (platelet derived growth factor receptor beta)
- HRAS (HRas proto-oncogene, GTPase)
- CD19 (CD19 molecule)
- TBX21 (T-box transcription factor 21)
- DDX5 (DEAD-box helicase 5)
- GPX1 (glutathione peroxidase 1)
- PSMA7 (proteasome 20S subunit alpha 7)
- VAV1 (vav guanine nucleotide exchange factor 1)
- PLSCR1 (phospholipid scramblase 1)
- PXN (paxillin)
- PRKD1 (protein kinase D1)
- ABL2 (ABL proto-oncogene 2, non-receptor tyrosine kinase)
- NCOA3 (nuclear receptor coactivator 3)
- CAT (catalase)
- DDB1 (damage specific DNA binding protein 1)
- PLK1 (polo like kinase 1)
- CRKL (CRK like proto-oncogene, adaptor protein)
- SPTLC1 (serine palmitoyltransferase long chain base subunit 1)
- PIK3AP1 (phosphoinositide-3-kinase adaptor protein 1)
- ANXA1 (annexin A1)
- CASP9 (caspase 9)
- RBM39 (RNA binding motif protein 39)
- KAT5 (lysine acetyltransferase 5)
- EMD (emerin)
- CAV1 (caveolin 1)
- NCK1 (NCK adaptor protein 1)
- MDM2 (MDM2 proto-oncogene)
- ATR (ATR checkpoint kinase)
- DNM1L (dynamin 1L)
- CDKN1B (cyclin dependent kinase inhibitor 1B)
- WAS (WASP actin nucleation promoting factor)
- PDK1 (pyruvate dehydrogenase kinase 1)
- RAD9A (RAD9 checkpoint clamp component A)
- JUNB (JunB proto-oncogene, AP-1 transcription factor subunit)
- FOXA1 (forkhead box A1)
- CDC73 (cell division cycle 73)
- HDAC2 (histone deacetylase 2)
- TOP1 (DNA topoisomerase I)
- SNW1 (SNW domain containing 1)
- PLCG1 (phospholipase C gamma 1)
- YY1 (YY1 transcription factor)
- CHCHD2 (coiled-coil-helix-coiled-coil-helix domain containing 2)
- YAP1 (Yes1 associated transcriptional regulator)
- TP63 (tumor protein p63)
- TP73 (tumor protein p73)
- RAD52 (RAD52 DNA repair protein)
- ABL1 (ABL proto-oncogene 1, non-receptor tyrosine kinase)
- RACK1 (receptor for activated C kinase 1)
